Decreased Brown Adipose Tissue Mass MP:0014169
Mus musculus, Enrichr library MGI Mammalian Phenotype Level 4 2024

Set type: genes associated with a phenotype
Resource: http://www.informatics.jax.org/

Genes (16):
- Acer1 (alkaline ceramidase 1)
- Adipor2 (adiponectin receptor 2)
- Akt2 (Akt serine/threonine kinase 2)
- Apmap (adipocyte plasma membrane associated protein)
- Apoe (apolipoprotein E)
- Dok1 (docking protein 1)
- Ces1g (carboxylesterase 1G)
- Cidea (cell death-inducing DNA fragmentation factor, alpha subunit-like effector A)
- Gpd2 (glycerol phosphate dehydrogenase 2, mitochondrial)
- Htr2c (5-hydroxytryptamine (serotonin) receptor 2C)
- Lclat1 (lysocardiolipin acyltransferase 1)
- LINC01157
- Lpin1 (lipin 1)
- Nr2c2 (nuclear receptor subfamily 2, group C, member 2)
- Pparg (peroxisome proliferator activated receptor gamma)
- Sertad2 (SERTA domain containing 2)
